# Amino Acid conjugation

Organism: Rattus norvegicus
Source: Reactome, Enrichment Map gene sets
Note: members projected from human orthologs

Genes (5):
- Acsm2 (acyl-CoA synthetase medium-chain family member 2)
- Glyatl3 (glycine-N-acyltransferase-like 3)
- Glyat (glycine-N-acyltransferase)
- Acsm4 (acyl-CoA synthetase medium-chain family member 4)
- Acsm5 (acyl-CoA synthetase medium-chain family member 5)

Identifier: 10184469
